Organism: Mus musculus
Source: miEAA, GO Annotations indirect mature

microRNAs (50):
- mmu-miR-1187
- mmu-miR-1198-5p
- mmu-miR-124-3p
- mmu-miR-200b-3p
- mmu-miR-200c-3p
- mmu-miR-290a-5p
- mmu-miR-292a-5p
- mmu-miR-297b-3p
- mmu-miR-3065-5p
- mmu-miR-3078-5p
- mmu-miR-3079-5p
- mmu-miR-3087-3p
- mmu-miR-3094-5p
- mmu-miR-30a-5p
- mmu-miR-30b-5p
- mmu-miR-30c-5p
- mmu-miR-30d-5p
- mmu-miR-30e-5p
- mmu-miR-3110-5p
- mmu-miR-329-3p
- mmu-miR-344d-3p
- mmu-miR-344e-3p
- mmu-miR-3471
- mmu-miR-3474
- mmu-miR-362-3p
- mmu-miR-369-3p
- mmu-miR-374b-5p
- mmu-miR-377-3p
- mmu-miR-380-3p
- mmu-miR-384-5p
- mmu-miR-410-3p
- mmu-miR-429-3p
- mmu-miR-466a-3p
- mmu-miR-466a-5p
- mmu-miR-466d-3p
- mmu-miR-466e-3p
- mmu-miR-466e-5p
- mmu-miR-466f-3p
- mmu-miR-466i-3p
- mmu-miR-466n-3p
- mmu-miR-466p-5p
- mmu-miR-467f
- mmu-miR-467g
- mmu-miR-511-3p
- mmu-miR-511-5p
- mmu-miR-5125
- mmu-miR-669f-3p
- mmu-miR-669m-3p
- mmu-miR-669n
- mmu-miR-742-3p

microRNA set: snRNA 3'-end processing (GO:0034472)
